# Wheeler's organ

Organism: Drosophila melanogaster
Source: FlyBase phenotype annotations (phenotypic class, or the anatomical structure affected)

A chordotonal organ associated with the anterior of abdominal sternite 2. It is visible externally as a raised patch of smooth cuticle without trichomes or bristles. It consists of two clusters of scolopidia (FBbt:00005217), one on either side of the ventral midline (Smith and Shepherd, 1996). The sensory neurons of Wheeler's organ project through the second segmental nerve of the abdomen and then through the abdominal neuromeres via dorso-lateral tract of the ventral fasciculus (DLV), to terminate in the prothoracic neuromere (Smith and Shepherd, 1996).

Genes whose perturbation gives this phenotype (2):
- abd-A (abdominal A): abd-A<iab3-277> (ectopic) PMID:3935319
- Eb1 (Eb1): Eb1<04524> PMID:15591130

Identifier: FBbt:00004807
Parent terms: is a adult chordotonal organ; part of abdominal sternite 2
